GO term: transmitter-gated monoatomic ion channel activity
Species: Danio rerio
Database: Gene Ontology annotations
Description: Enables the transmembrane transfer of an ion by a channel that opens when a specific neurotransmitter has been bound by the channel complex or one of its constituent parts.
Identifier: GO:0022824
Parent terms: is a extracellular ligand-gated monoatomic ion channel activity; is a transmitter-gated channel activity
Child terms with annotated genes: glutamate-gated receptor activity (27); GABA-gated chloride ion channel activity (12); transmitter-gated monoatomic ion channel activity involved in regulation of postsynaptic membrane potential (42)
Aspect: molecular function
Evidence codes: IEA electronic annotation

Genes annotated directly: enables, IEA (9):
glra1, glra3, glra4a, glra4b, gria2a, gria2b, gria3a, gria3b, gria4b

Further genes annotated to more specific terms (59):
- gabrr2a (gamma-aminobutyric acid type A receptor subunit rho2a)
- chrna9b
- grin2ba (glutamate ionotropic receptor NMDA type subunit 2B a)
- gabrz (gamma-aminobutyric acid type A receptor subunit zeta)
- chrnb5b (cholinergic receptor, nicotinic, beta 5b)
- gabrp (gamma-aminobutyric acid type A receptor subunit pi)
- gabrb1 (gamma-aminobutyric acid type A receptor subunit beta1)
- grik3 (glutamate ionotropic receptor kainate type subunit 3)
- grin2db (glutamate ionotropic receptor NMDA type subunit 2D b)
- gabrd (gamma-aminobutyric acid type A receptor subunit delta)
- grin2aa (glutamate ionotropic receptor NMDA type subunit 2A a)
- gabra6b (gamma-aminobutyric acid type A receptor subunit alpha6b)
- grid2 (glutamate ionotropic receptor delta type subunit 2)
- chrnb4 (cholinergic receptor nicotinic beta 4 subunit)
- gabrg2 (gamma-aminobutyric acid type A receptor subunit gamma2)
- grid1b (glutamate ionotropic receptor delta type subunit 1b)
- grin2ca (glutamate receptor, ionotropic, N-methyl D-aspartate 2Ca)
- chrna9a (cholinergic receptor, nicotinic, alpha 9a)
- gabrg1 (gamma-aminobutyric acid type A receptor subunit gamma1)
- chrna2b (cholinergic receptor nicotinic alpha 2b subunit)
- grin2bb (glutamate ionotropic receptor NMDA type subunit 2B b)
- gabra5 (gamma-aminobutyric acid type A receptor subunit alpha5)
- chrnb1l (cholinergic receptor, nicotinic, beta 1 (muscle) like)
- grid1a (glutamate ionotropic receptor delta type subunit 1a)
- grin2da (glutamate ionotropic receptor NMDA type subunit 2D a)
- grin2cb (glutamate ionotropic receptor NMDA type subunit 2C b)
- grin2ab (glutamate ionotropic receptor NMDA type subunit 2A b)
- gabrb4 (gamma-aminobutyric acid type A receptor subunit beta4)
- grik6 (glutamate receptor, ionotropic, kainate 6)
- grin3ba (glutamate ionotropic receptor NMDA type subunit 3B a)
- chrna10b
- chrna4a
- grin1a (glutamate ionotropic receptor NMDA type subunit 1a)
- grin3a (glutamate ionotropic receptor NMDA type subunit 3A)
- gabra2a (gamma-aminobutyric acid type A receptor subunit alpha2a)
- chrne (cholinergic receptor, nicotinic, epsilon)
- chrnb5a (cholinergic receptor, nicotinic, beta 5a)
- chrna11 (cholinergic receptor, nicotinic, alpha 11)
- grin3bb (glutamate ionotropic receptor NMDA type subunit 3B b)
- grin1b (glutamate ionotropic receptor NMDA type subunit 1b)
- chrng (cholinergic receptor, nicotinic, gamma)
- gabrr3b
- si:ch211-251b21.1 (si:ch211-251b21.1)
- gabrb3 (gamma-aminobutyric acid type A receptor subunit beta3)
- chrna1 (cholinergic receptor nicotinic alpha 1 subunit)
- chrna8 (cholinergic receptor, nicotinic, alpha 8)
- grik1a (glutamate ionotropic receptor kainate type subunit 1a)
- chrna3 (cholinergic receptor, nicotinic, alpha 3)
- chrnb2 (cholinergic receptor, nicotinic, beta 2)
- grik1b (glutamate ionotropic receptor kainate type subunit 1b)
- grik2 (glutamate ionotropic receptor kainate type subunit 2)
- grik4 (glutamate ionotropic receptor kainate type subunit 4)
- gabra6a (gamma-aminobutyric acid type A receptor subunit alpha6a)
- gabra1 (gamma-aminobutyric acid type A receptor subunit alpha1)
- gabrb2a (gamma-aminobutyric acid type A receptor subunit beta2a)
- chrna10a (cholinergic receptor, nicotinic, alpha 10a)
- gabrr1 (gamma-aminobutyric acid type A receptor subunit rho1)
- si:ch211-264f5.8 (si:ch211-264f5.8)
- grik5 (glutamate ionotropic receptor kainate type subunit 5)
